Organism: Mus musculus
Source: CellMarker 2.0
Tissue: Nucleus accumbens
Condition: normal

Marker genes (3):
- Slc17a6 (solute carrier family 17 (sodium-dependent inorganic phosphate cotransporter), member 6): experiment (PMID 34663959)
- Slc17a7 (solute carrier family 17 (sodium-dependent inorganic phosphate cotransporter), member 7): experiment (PMID 34663959)
- Snap25 (synaptosomal-associated protein 25): experiment (PMID 34663959)

Cell type: Neuron, Nucleus accumbens
Cell Ontology: CL:0000540
Papers: Decoding molecular and cellular heterogeneity of mouse nucleus accumbens. Nature neuroscience 2021 (PMID 34663959)
